Organism: Caenorhabditis elegans
Source: WormEnrichr library Coexpression Predicted GO Cellular Component 2018
Set type: genes predicted for the term from their co-expression with genes already linked to it

Genes (193):
tam-1, piki-1, dre-1, din-1, unc-51, cpt-1, sptf-3, daf-8, ptr-25, cmtr-1, lat-1, dpy-21, syg-1, let-711, hbl-1, che-3, src-1, sel-2, dot-1.1, fzr-1, ceh-6, phf-10, let-765, sqt-3, eat-20,
emb-5, egl-43, daf-1, ptrn-1, dcp-66, ama-1, dpy-22, cdh-3, zag-1, pat-3, cfi-1, hsp-3, klp-20, daf-19, egl-27, gid-2, ten-1, cnt-2, unc-16, phm-2, sdc-3, F47G4.4, daf-4, unc-84, snrp-200,
B0198.3, arid-1, wnk-1, mep-1, lin-12, unc-5, ssl-1, ced-1, nhl-2, dnj-27, trr-1, efn-4, grh-1, cbp-1, dsh-1, klc-2, tsp-17, daf-2, syd-2, cgef-1, sec-16A.2, R09E10.5, lin-14, smp-1, sop-2,
hda-4, unc-6, syd-9, sax-7, alg-1, unc-116, phkb-1, apr-1, plx-2, let-413, dex-1, nab-1, unc-40, pop-1, fust-1, vab-1, bam-2, sup-37, tftc-1, nhr-25, mbk-2, cdc-25.2, unc-26, dyf-7, dgk-1,
ebp-1, ceh-44, spt-5, rho-1, sea-2, jac-1, ceh-27, smc-3, daf-3, top-2, pry-1, dlg-1, hmp-1, hlb-1, unc-68, cam-1, zfh-2, let-418, lin-10, apa-2, ceh-20, sma-9, magi-1, ctbp-1, vab-3,
vab-15, lgl-1, sax-3, soap-1, fmi-1, lin-13, ldb-1, let-526, unc-75, egl-46, ptp-1, hrpr-1, lad-2, atg-9, zfp-1, mapk-15, dpy-27, pha-4, atg-2, egl-30, jmjd-3.1, snx-27, pqn-80, syg-2, myrf-2,
col-99, rpm-1, tcer-1, sam-10, dpy-28, hpo-11, plx-1, coh-1, ver-3, eya-1, exc-7, sup-26, lrp-2, mel-28, pis-1, apl-1, ttx-1, vps-15, rhgf-2, frm-2, vab-10, bet-1, sor-1, uso-1, set-16,
grdn-1, sma-1, ebax-1, atf-2, hmr-1, etr-1, mec-8, pros-1, dkf-1, C24A8.6, unc-73, blmp-1, twk-11, set-26, trpp-9, afd-1, prp-8, lit-1

Gene set: catenin complex (GO:0016342)
